Cardiac-Urogenital Syndrome
Rattus norvegicus, Rat Genome Database disease ontology annotations

Identifier: DOID:9007788
Synonyms: CUGS
Parent terms: is a congenital heart disease; is a syndrome; is a Urogenital Abnormalities
Evidence codes: ISO sequence orthology

Genes annotated directly (1):
- Myrf (myelin regulatory factor): ISO from OMIM; ISO from ClinVar PMID:25741868
